Organism: Homo sapiens
Source: Enrichr library PFOCR Pathways 2023
Set type: genes read from a pathway figure of a published paper
Resource: https://pfocr.wikipathways.org/

Genes (9):
- JAK2 (Janus kinase 2)
- PIM1 (Pim-1 proto-oncogene, serine/threonine kinase)
- IRS1 (insulin receptor substrate 1)
- MYC (MYC proto-oncogene, bHLH transcription factor)
- SRC (SRC proto-oncogene, non-receptor tyrosine kinase)
- PDK1 (pyruvate dehydrogenase kinase 1)
- BAD (BCL2 associated agonist of cell death)
- PTEN (phosphatase and tensin homolog)
- SGK1 (serum/glucocorticoid regulated kinase 1)

Gene list: PMC5726441 F6
Study: PMC5726441
